leukodystrophy
Saccharomyces cerevisiae S288C, Alliance of Genome Resources disease annotations

A cerebral degeneration characterized by dysfunction of the white matter of the brain.

Identifier: DOID:10579
Parent terms: is a cerebral degeneration
Child terms with annotated genes: hypomyelinating leukodystrophy (16); leukoencephalopathy with vanishing white matter (5); progressive leukoencephalopathy with ovarian failure (1); early childhood-onset progressive leukodystrophy (2); leukodystrophy and cerebellar atrophy (1); megalencephalic leukoencephalopathy with subcortical cysts (1); RNASET2-deficient cystic leukoencephalopathy (1); adrenoleukodystrophy (8); CADASIL (1); Canavan disease (1)
Evidence codes: IEA electronic annotation; IMP mutant phenotype; ISS sequence or structural similarity

Associated genes (10):
- SUI3 (translation initiation factor eIF2 subunit beta): implicated, ISS based on EIF2S2 (Hsa) PMID:23335982
- YPC1 (phytoceramidase): implicated, ISS based on ACER3 (Hsa) PMID:26792856
- GCD11 (translation initiation factor eIF2 subunit gamma): implicated, ISS based on EIF2S3 (Hsa) PMID:23335982
- SDH1 (succinate dehydrogenase flavoprotein subunit SDH1): implicated, IMP PMID:28724664; ISS based on SDHA (Hsa) PMID:28724664
- RPC19 (DNA-directed RNA polymerase core subunit RPC19): implicated, ISS based on POLR1D (Hsa) PMID:37222571
- FBP1 (fructose 1,6-bisphosphate 1-phosphatase): implicated via orthology, IEA based on FBP2 (Hsa)
- ALA1 (alanine--tRNA ligase): implicated via orthology, IEA based on AARS1 (Hsa)
- SUI2 (translation initiation factor eIF2 subunit alpha): implicated, ISS based on EIF2S1 (Hsa) PMID:23335982
- MSD1 (aspartate--tRNA ligase MSD1): implicated, IMP PMID:35820270; ISS based on DARS2 (Hsa) PMID:35820270
- YDC1 (alkaline dihydroceramidase): implicated, ISS based on ACER3 (Hsa) PMID:26792856

Further genes annotated to more specific terms (34):
AQY1, ARC1, CSC1, DNF3, ELO1, ELO2, ELO3, GCD1, GCD2, GCD6, GCD7, GCN3, GUS1, HSP60, HUT1, LSM7, NMA111, OPI10, PEP5, PEX5, PEX9, POX1, PRO3, PXA1, PXA2,
RET1, RNY1, RPA190, RPC11, RPC40, RPO31, SOD2, TUB2, YHR020W
